GO term: core promoter sequence-specific DNA binding
Species: Bos taurus
Database: Gene Ontology annotations
Description: Binding to a sequence of DNA that is part of a core promoter region. The core promoter is composed of the transcription start site and binding sites for the RNA polymerase and the basal transcription machinery. The transcribed region might be described as a gene, cistron, or operon.
Identifier: GO:0001046
Parent terms: is a transcription cis-regulatory region binding
Child terms with annotated genes: RNA polymerase II core promoter sequence-specific DNA binding (14); RNA polymerase I core promoter sequence-specific DNA binding (7)
Aspect: molecular function
Evidence codes: IBA biological aspect of ancestor; IEA electronic annotation

Genes annotated directly (3):
- DRAP1 (DR1 associated protein 1): enables, IBA
- SNAPC3 (small nuclear RNA activating complex polypeptide 3): contributes to, IBA
- TAF4 (TATA-box binding protein associated factor 4): contributes to, IEA

Genes annotated directly: enables, IEA (8):
AGO2, POLR2A, MMP12, NR3C1, MYC, KCNIP3, THAP11, HDAC1

Further genes annotated to more specific terms (20):
- GTF2A1 (general transcription factor IIA subunit 1)
- H2AZ1 (H2A.Z variant histone 1)
- F1MP59
- TAF1B (TATA-box binding protein associated factor, RNA polymerase I subunit B)
- AR (androgen receptor)
- TBPL1 (TATA-box binding protein like 1)
- CEBPB (CCAAT enhancer binding protein beta)
- TAF1C (TATA-box binding protein associated factor, RNA polymerase I subunit C)
- RELA (RELA proto-oncogene, NF-kB subunit)
- POU2F1 (POU class 2 homeobox 1)
- GTF2B (general transcription factor IIB)
- G3N2A6
- SMARCA4 (SWI/SNF related, matrix associated, actin dependent regulator of chromatin, subfamily a, member 4)
- RFX7 (regulatory factor X7)
- SMARCB1 (SWI/SNF related, matrix associated, actin dependent regulator of chromatin, subfamily b, member 1)
- RUVBL2 (RuvB like AAA ATPase 2)
- TBP (TATA-box binding protein)
- GBX2 (gastrulation brain homeobox 2)
- GTF2A1L (general transcription factor IIA subunit 1 like)
- FOS (Fos proto-oncogene, AP-1 transcription factor subunit)
